Organism: Homo sapiens
Source: miEAA, miRTarBase mature

microRNAs (2):
- hsa-miR-192-5p
- hsa-miR-215-5p

microRNA set: ZNF165
